Gene set: GOBP_MESENCHYME_MORPHOGENESIS
Species: Homo sapiens
Database: MSigDB 2026.2.Hs, GO biological process
Description: mesenchyme morphogenesis
Exact source: GO:0072132

Members (43):
- ACTA1 (actin alpha 1, skeletal muscle)
- ACTA2 (actin alpha 2, smooth muscle)
- ACTC1 (actin alpha cardiac muscle 1)
- ACTG2 (actin gamma 2, smooth muscle)
- ACVR1 (activin A receptor type 1)
- ACVRL1 (activin A receptor like type 1)
- ADAMTS5 (ADAM metallopeptidase with thrombospondin type 1 motif 5)
- APC (APC regulator of Wnt signaling pathway)
- APLNR (apelin receptor)
- BMP2 (bone morphogenetic protein 2)
- BMP5 (bone morphogenetic protein 5)
- BMP7 (bone morphogenetic protein 7)
- BMPR1A (bone morphogenetic protein receptor type 1A)
- DCHS1 (dachsous cadherin-related 1)
- ENG (endoglin)
- FGF8 (fibroblast growth factor 8)
- FOXC1 (forkhead box C1)
- GATA5 (GATA binding protein 5)
- HEY1 (hes related family bHLH transcription factor with YRPW motif 1)
- HEY2 (hes related family bHLH transcription factor with YRPW motif 2)
- HEYL (hes related family bHLH transcription factor with YRPW motif like)
- ISL1 (ISL LIM homeobox 1)
- MDM4 (MDM4 regulator of p53)
- MYC (MYC proto-oncogene, bHLH transcription factor)
- NOG (noggin)
- NOS3 (nitric oxide synthase 3)
- NOTCH1 (notch receptor 1)
- OSR1 (odd-skipped related transcription factor 1)
- RBPJ (recombination signal binding protein for immunoglobulin kappa J region)
- ROBO1 (roundabout guidance receptor 1)
- ROBO2 (roundabout guidance receptor 2)
- SMAD2 (SMAD family member 2)
- SMAD4 (SMAD family member 4)
- SNAI1 (snail family transcriptional repressor 1)
- SNAI2 (snail family transcriptional repressor 2)
- SOX9 (SRY-box transcription factor 9)
- TAF10 (TATA-box binding protein associated factor 10)
- TBX2 (T-box transcription factor 2)
- TBX20 (T-box transcription factor 20)
- TBX3 (T-box transcription factor 3)
- TGFB2 (transforming growth factor beta 2)
- TGFBR1 (transforming growth factor beta receptor 1)
- TGFBR2 (transforming growth factor beta receptor 2)
